# ubiquitin-like protein transferase activity

Organism: Bos taurus
Source: Gene Ontology annotations
Aspect: molecular function
Further genes annotated only to more specific terms: 416
Evidence codes: IEA electronic annotation

Catalysis of the transfer of a ubiquitin-like from one protein to another via the reaction X-ULP + Y = Y-ULP + X, where both X-ULP and Y-ULP are covalent linkages. ULP represents a ubiquitin-like protein.

Genes annotated directly: enables, IEA (6):
UBE2L6 RNF14 UBE2L3 ATG3 RNF139 ATG10

Identifier: GO:0019787
Synonyms: small conjugating protein transferase activity
Parent terms: is a aminoacyltransferase activity; is a catalytic activity, acting on a protein
Child terms with annotated genes: ubiquitin-protein transferase activity (398); Atg12 transferase activity (2); NEDD8 transferase activity (9); SUMO transferase activity (18); ISG15 transferase activity (3); ubiquitin-like protein conjugating enzyme activity (59); ubiquitin-like protein ligase activity (333); UFM1 transferase activity (2)
